polycystic kidney disease
Rattus norvegicus, Rat Genome Database disease ontology annotations

A cystic kidney disease that is characterized by the growth of fluid-filled cysts in the kidneys that reduces kidney function and may lead to kidney failure.

Identifier: DOID:0080322
Synonyms: polycystic kidney; polycystic kidney diseases; polycystic kidneys; polycystic renal disease; polycystic renal diseases
Parent terms: is a cystic kidney disease; is a Multiple Abnormalities
Child terms with annotated genes: Meckel syndrome 1 (12); Meckel syndrome 2 (1); Meckel syndrome 3 (2); Meckel syndrome 4 (2); Meckel syndrome 5 (1); Meckel syndrome 6 (3); Meckel syndrome 13 (1); autosomal recessive polycystic kidney disease (40); autosomal dominant polycystic kidney disease (41)
Evidence codes: IAGP association of genotype and phenotype; IDA direct assay; IEP expression pattern; IMP mutant phenotype; ISO sequence orthology; ISS sequence or structural similarity; TAS traceable author statement

Genes annotated directly (61):
- Anks6<PKD>: IAGP PMID:7933831; IMP PMID:21119215
- Hdac8 (histone deacetylase 8): ISO from ClinVar PMID:25741868
- Deup1 (deuterosome assembly protein 1): ISO from ClinVar
- Tnc (tenascin C): IEP PMID:15565633
- Myc (MYC proto-oncogene, bHLH transcription factor): IEP PMID:21119215; ISO PMID:9422539
- Mtor (mechanistic target of rapamycin kinase): IEP PMID:22160773
- Ofd1 (Ofd1 centriole and centriolar satellite protein): ISO from ClinVar PMID:25741868
- Alg9 (ALG9, alpha-1,2-mannosyltransferase): ISO from ClinVar PMID:31395617
- Lrp5 (LDL receptor related protein 5): ISO from ClinVar PMID:25920554
- Vps33b (VPS33B, late endosome and lysosome associated): ISO from ClinVar PMID:25741868
- Dll4 (delta like canonical Notch ligand 4): treatment, IEP PMID:32685025
- Itga3 (integrin subunit alpha 3): ISO from ClinVar PMID:25741868
- Bglap (bone gamma-carboxyglutamate protein): IEP PMID:12376805
- Stat6 (signal transducer and activator of transcription 6): ISO PMID:22025716
- Cc2d2a (coiled-coil and C2 domain containing 2A): ISO from ClinVar PMID:25741868
- Nek8 (NIMA-related kinase 8): ISO from ClinVar PMID:25741868
- Nexmif (neurite extension and migration factor): ISO from ClinVar PMID:23615299
- Ptgs1 (prostaglandin-endoperoxide synthase 1): IEP PMID:17537981
- Mn1 (MN1 proto-oncogene, transcriptional regulator): ISO from ClinVar PMID:25741868
- Anks6 (ankyrin repeat and sterile alpha motif domain containing 6): IAGP PMID:16207829; IAGP PMID:7933831; IMP PMID:21119215
- C9 (complement C9): treatment, IEP PMID:24494798
- Gnas (GNAS complex locus): IEP PMID:28543567
- Agt (angiotensinogen): IDA PMID:20798958
- Ctsb (cathepsin B): IEP PMID:8840269
- Pdia6 (protein disulfide isomerase family A, member 6): ISO from ClinVar PMID:25741868
- Atf1 (activating transcription factor 1): IEP PMID:19924104
- Cfb (complement factor B): treatment, IEP PMID:24494798
- Ptgs2 (prostaglandin-endoperoxide synthase 2): IMP PMID:17537981
- Prkcsh (PRKCSH beta subunit of glucosidase II): ISO from CTD PMID:21685914
- Pla2g4a (phospholipase A2 group 4A): IEP PMID:12490538
- Becn1 (beclin 1): IEP PMID:21270095; ISO PMID:21270095
- Cacna1h (calcium voltage-gated channel subunit alpha1 H): ISO from ClinVar PMID:25741868
- Sec63 (SEC63 protein translocation regulator): ISO from CTD PMID:21685914
- Sod1 (superoxide dismutase 1): IEP PMID:23006058
- Cep290 (centrosomal protein 290): ISO from ClinVar PMID:16199547
- Plcg1 (phospholipase C, gamma 1): TAS PMID:12009430
- Ganab (glucosidase II alpha subunit): ISO from ClinVar PMID:25741868; ISO PMID:27259053
- Ano5 (anoctamin 5): ISO from ClinVar PMID:20096397
- Hif1a (hypoxia inducible factor 1 subunit alpha): IEP PMID:17322369
- Col4a4 (collagen type IV alpha 4 chain): ISO from ClinVar PMID:25741868
- Ctsh (cathepsin H): IEP PMID:8840269
- Pparg (peroxisome proliferator-activated receptor gamma): treatment, IDA PMID:21147840
- Epas1 (endothelial PAS domain protein 1): IEP PMID:17322369
- Tmem67 (transmembrane protein 67): ISO from ClinVar PMID:19058225
- Nos3 (nitric oxide synthase 3): IEP PMID:12675853
- Lcn2 (lipocalin 2): ISO PMID:22258321
- Cys1 (cystin 1): ISO from ClinVar PMID:25741868
- Pkhd1 (PKHD1 ciliary IPT domain containing fibrocystin/polyductin): ISO from ClinVar PMID:1189128; ISO from ClinVar PMID:11898128; ISO from ClinVar PMID:11919560; 1 more
- Invs (inversin): severity, ISO PMID:16999740
- Umod (uromodulin): ISO from ClinVar
- Ager (advanced glycosylation end product-specific receptor): ISO PMID:20606421
- Wt1 (WT1 transcription factor): ISO from ClinVar PMID:17061122
- Gpbar1 (G protein-coupled bile acid receptor 1): IEP PMID:28543567
- Mmp12 (matrix metallopeptidase 12): ISO PMID:18606867
- Pkd2 (polycystin 2, transient receptor potential cation channel): ISO from ClinVar PMID:10369752; ISO PMID:16943309
- Apoa1 (apolipoprotein A1): ISO PMID:19637234
- Pik3ca (phosphatidylinositol-4,5-bisphosphate 3-kinase, catalytic subunit alpha): ISO from ClinVar PMID:25741868
- Nppb (natriuretic peptide B): treatment, IDA PMID:28416225
- Hdac6 (histone deacetylase 6): treatment, IMP PMID:24434010
- Slc7a9 (solute carrier family 7 member 9): ISO from ClinVar PMID:25741868
- Pkd1 (polycystin 1, transient receptor potential channel interacting): IAGP PMID:11913782; ISO from ClinVar PMID:10200984; ISO from CTD PMID:17932118; 2 more

Genes annotated directly: ISS from MouseDO (4):
Kif3a, Ptma, Tulp3, Xylt2

Further genes annotated to more specific terms (63):
Ace, Akt1, Alg5, Angpt2, Aqp1, Arl3, B9d1, B9d2, Bicc1, Brd4, C3, Cd14, Cdc25a, Cdkn1a, Cftr, Cyp4a1, Cyp4a2, Cyp4a3, Cyp4a8, Dkk3, Dnajb11, Dync2h1, Dzip1l, Edn1, Egfr,
Eln, Fos, Fto, Havcr1, Ift140, Ift88, Il1rn, Itga8, Lrp2, Lrp6, Mks1, Mmp1, Mmp9, Nek1, Nphp3, Onecut2, Panx1, Pitx2, Pkhd1<pck>, Pot1, Rlig1, Rpgrip1l, Rps6kb1, Sclt1, Serping1,
Shoc2, Slc34a1, Slc4a2, Spp1, Src, Tctn1, Tctn2, Tmem107, Tmem17, Tmem216, Tmem218, Tmem67<wpk>, Tsc1
